Marmota menzbieri: curated Gene Ontology annotations
Source: UniProt-GOA
Evidence codes: ISS sequence or structural similarity

mitochondrial inner membrane (cellular component, GO:0005743)
- MT-CYB (Cytochrome b): located in, ISS
